# transcription factor TFIID complex

Organism: Homo sapiens
Source: miEAA, miRPathDB GO Cellular component mature

microRNAs (1):
hsa-miR-3135a
